Disease: corneal dystrophy, Fuchs endothelial, 4
Species: Homo sapiens
Database: GenCC gene-disease validity submissions
Identifier: MONDO:0013204

Genes (1):
- SLC4A11 (solute carrier family 4 member 11): limited (autosomal dominant, Labcorp Genetics (formerly Invitae)) PMID:2084855 PMID:18024964; strong (autosomal dominant, PanelApp Australia); strong (autosomal dominant, G2P) PMID:20848555 PMID:24502824; limited (unknown, Natera)
